Myristic acid
Homo sapiens, Harmonizome dataset HMDB Metabolites of Enzymes

A straight-chain, fourteen-carbon, long-chain saturated fatty acid mostly found in milk fat. (Chemical Entities of Biological Interest Ontology, CHEBI_28875)

Link: http://www.hmdb.ca/metabolites/HMDB00806
Set type: metabolite
Association: protein-metabolite associations by manual literature curation
Measurement: association by literature curation

Genes (62):
ACER1, ACER2, ACY1, ACY3, ACYP1, ACYP2, ASAH1, ASAH2, ASAH2B, ASPA, ASPG, BCHE, CEL, CES1, CES2, CES3, CES5A, CLC, CPT1B, DHRS4, FASN, HIPK1, LGALS13, LIPC, LIPE,
LIPF, LIPG, LPL, OLAH, PLA2G10, PLA2G12A, PLA2G1B, PLA2G2A, PLA2G2D, PLA2G2E, PLA2G2F, PLA2G3, PLA2G4A, PLA2G4B, PLA2G4C, PLA2G4D, PLA2G4E, PLA2G4F, PLA2G5, PLA2G6, PLB1, PLIN2, PNLIP, PNLIPRP1, PNLIPRP2,
PNLIPRP3, PNPLA2, PNPLA3, PNPLA4, PNPLA6, PNPLA8, PPARG, PPT2, SLC27A1, SLC27A3, SLC27A4, SLC27A6
